GO term: mitochondrial tRNA wobble uridine modification
Species: Macaca mulatta
Database: Gene Ontology annotations
Description: The process in which a uridine in position 34 of a mitochondrial tRNA is post-transcriptionally modified.
Identifier: GO:0070899
Parent terms: is a tRNA wobble uridine modification; is a mitochondrial tRNA modification
Child terms with annotated genes: mitochondrial tRNA wobble position uridine thiolation (1)
Aspect: biological process
Evidence codes: IBA biological aspect of ancestor; IEA electronic annotation

Genes annotated directly (1):
- MTO1 (mitochondrial tRNA translation optimization 1): involved in, IEA; IBA

Further genes annotated to more specific terms (1):
- TRMU (tRNA mitochondrial 2-thiouridylase)
